# PMC4613730-srep15215-s2.xls-Each Process Of T lineage-DN- DP Gene T1-Gene

Organism: Homo sapiens
Source: Enrichr library Rummagene signatures
Set type: gene sets mined from supplementary tables of open-access papers
Resource: https://rummagene.com/

Labelled down (283):
ACADM, ADGRE2, ADGRE5, ADGRG1, AEBP1, AHCY, AKR1C1, AKR1C2, AKR1C3, AKR1C4, ALDH2, ALMS1, ALPK1, ANXA1, ANXA4, APEX1, APOBEC3B, APOBEC3D, APOBEC3F, APOBEC3G, APOBEC3H, APP, AQP3, ATP8B1, ATP9A,
AZIN1, B4GALT6, BAHCC1, BCL6, BNIP3L, BTG2, C1QBP, CANX, CAPG, CAT, CCND2, CCNG1, CCR7, CCR9, CD1D, CD247, CD27, CD34, CD4, CD6, CD7, CD74, CD8A, CD8B, CD8B2,
CDK4, CEP68, CHRNA3, CKLF, CLEC11A, CLEC2D, CLNS1A, COL6A3, COMT, CREG1, CSDE1, CSTB, CTBP2, CTSW, DARS1, DBT, DDIT4, DENND5A, DERA, DIP2A, DNMT3B, DPYD, DSPP, DUSP1, EIF2AK2,
EIF3A, ELMO1, ELOVL4, ENO1, EPHX2, ERG, ETS2, ETV5, EVI2A, FABP5, FABP5P3, FANCL, FBXW12, FDFT1, FGFR1, FOS, FSCN1, FTL, FXYD2, GIMAP6, GLUL, GNAQ, GNPTAB, GPX1, GSTP1,
GTF2H3, GTF3A, GTSE1, GUCY1A1, GUCY1B1, HAUS2, HHEX, HINT1, HLA-DRA, HPGDS, HSP90AB1, HSP90AB3P, HSPA9, HSPD1, ID3, IGFBP7, IGLL1, IGLL5, IL21R, IL2RB, IMPA2, IMPDH2, INTS13, IPO5, IPO7,
IQGAP2, IRF8, ITK, JCHAIN, JUP, KCTD12, KLHL24, LAP3, LAPTM4B, LAT2, LBH, LGALS1, LPAR6, LRRN3, LSM7, LST1, LTA4H, LYN, LYST, LYZ, MACROH2A1, MAN1C1, MAP7, MCM4, MDFIC,
MED21, MEST, MIF, MME, MPO, MRPL15, MSH6, MSN, MYB, MYO1C, MYO5C, MZT2A, MZT2B, NAP1L1, NBN, NCF4, NCOR2, NFE2, NINL, NLGN4X, NLGN4Y, NPC2, NR4A1, PA2G4, PAICS,
PCSK5, PDE4C, PDLIM1, PEBP1, PECAM1, PGF, PIEZO1, PIK3IP1, PLAC8, PLAGL1, PLCL1, PLXDC1, PMAIP1, PODNL1, POLE3, PRDX2, PRDX4, PRNP, PROM1, PRPS2, PRR11, PRSS1, PRSS2, PRSS3, PRSS3P2,
PSPH, PTPRC, PTPRD, PTPRK, RAG1, RAP1GAP2, RBBP4, RBM38, RCBTB2, RGCC, RIOK3, RNF130, RNF144A, RPL35A, RPS11, RRAS2, RSL1D1, RTN4, RUNX3, SAMSN1, SATB1, SCD, SCN3A, SEH1L, SELL,
SERPINB1, SERPINB6, SH3BGRL, SH3BP5, SHQ1, SIRPB1, SIRPG, SIT1, SKAP1, SLA, SLAMF1, SLC25A16, SLC35E1, SLC39A8, SMARCC1, SMPD3, SMS, SMURF2, SNRPD1, SOCS2, SORL1, SPARC, SPG21, SPINK2, SPN,
SPOCK2, SPTBN1, SRP72, SSBP1, SSR1, SUMO3, SWAP70, TAOK1, TASP1, TCEAL9, TFRC, TIAM1, TKT, TMEM97, TNFRSF1B, TNFSF4, TOMM20, TPM4, TSPAN13, TSR1, UBQLN4, UNG, USP34, VAMP8, VAV3,
VOPP1, VPREB1, XYLT1, YBX3, YWHAE, ZC3H7B, ZMIZ1, ZNF880

Study: PMC4613730
